# NRZ tethering complex

Organism: Homo sapiens
Source: HGNC gene groups

The yeast Dsl1 complex, which comprises Dsl1, Tip20, and Sec39/Dsl3, has been shown to participate, as a vesicle-tethering complex, in retrograde trafficking from the Golgi apparatus to the endoplasmic reticulum. Its metazoan counterpart NRZ complex, which comprises NAG, RINT1, and ZW10, is also involved in Golgi-to-ER retrograde transport, but each component of the complex has diverse cellular functions including endosome-to-Golgi transport, cytokinesis, cell cycle checkpoint, autophagy, and mRNA decay. References: PMID:25364732, PMID:29367353, PMID:29513218.

Members (3):
- NBAS (NBAS subunit of NRZ tethering complex)
- RINT1 (RAD50 interactor 1)
- ZW10 (zw10 kinetochore protein)

Identifier: HGNC group 1931
